GO term: sulfonylurea receptor activity
Species: Canis lupus familiaris
Database: Gene Ontology annotations
Description: Combining with sulfonylurea, and transmitting the signal from one side of the membrane to the other to initiate a change in cell activity.
Identifier: GO:0008281
Synonyms: sulphonylurea receptor activity
Parent terms: is a transmembrane signaling receptor activity
Aspect: molecular function
Evidence codes: IEA electronic annotation

Genes annotated directly (2):
- ABCC8 (ATP binding cassette subfamily C member 8): enables, IEA
- ABCC9 (ATP binding cassette subfamily C member 9): enables, IEA
